microRNA set: locomotion involved in locomotory behavior
Species: Homo sapiens
Database: miEAA, miRPathDB GO Biological process mature

microRNAs (1):
- hsa-miR-493-3p
